microRNA set: respiratory burst involved in defense response
Species: Homo sapiens
Database: miEAA, miRPathDB GO Biological process mature

microRNAs (1):
hsa-miR-29b-3p
